Organism: Mus musculus
Source: Enrichr library MGI Mammalian Phenotype Level 4 2024
Set type: genes associated with a phenotype
Resource: http://www.informatics.jax.org/

Genes (32):
- Abcg1 (ATP binding cassette subfamily G member 1)
- Ada (adenosine deaminase)
- Aire (autoimmune regulator)
- Asb2 (ankyrin repeat and SOCS box-containing 2)
- Ccr2 (C-C motif chemokine receptor 2)
- Cx3cr1 (C-X3-C motif chemokine receptor 1)
- Cyp19a1 (cytochrome P450, family 19, subfamily a, polypeptide 1)
- Fgl2 (fibrinogen-like protein 2)
- Foxp3 (forkhead box P3)
- Gpa33 (glycoprotein A33 transmembrane)
- Ifih1 (interferon induced with helicase C domain 1)
- Il18 (interleukin 18)
- Inpp5d (inositol polyphosphate-5-phosphatase D)
- Itgb2 (integrin beta 2)
- Lyn (Lyn proto-oncogene, Src family tyrosine kinase)
- Mavs (mitochondrial antiviral signaling protein)
- Myd88 (myeloid differentiation primary response gene 88)
- Pclaf (PCNA clamp associated factor)
- Pla2g2d (phospholipase A2, group IID)
- Plet1 (placenta expressed transcript 1)
- Ptpn22 (protein tyrosine phosphatase, non-receptor type 22 (lymphoid))
- Ptpn6 (protein tyrosine phosphatase, non-receptor type 6)
- Ptprc (protein tyrosine phosphatase receptor type C)
- Runx3 (runt related transcription factor 3)
- Stk4 (serine/threonine kinase 4)
- Tnf (tumor necrosis factor)
- Tnip1 (TNFAIP3 interacting protein 1)
- Tyrobp (TYRO protein tyrosine kinase binding protein)
- Wbp1l (WW domain binding protein 1 like)
- Xcl1 (chemokine (C motif) ligand 1)
- Xrcc5 (X-ray repair complementing 5)
- Zbtb46 (zinc finger and BTB domain containing 46)

Set: Increased Dendritic Cell Number MP:0008126
